Organism: Homo sapiens
Source: Enrichr library DisGeNET
Set type: genes associated with a disease
Resource: https://www.disgenet.org

Genes (26):
RECQL, HFM1, MAPK14, GINS4, WRN, EIF4E, RUNX2, SLURP1, APELA, FAM111B, PCBP4, USB1, PDE4A, MECP2, TP53, CDC45, CREB1, DRC1, RECQL4, PDK1, BLM, PAG1, ENOSF1, CREBBP, OPN1LW,
XRCC1

Gene set: Rothmund-Thomson syndrome
